Organism: Mus musculus
Source: miEAA, miRWalk Pathways mature

microRNAs (46):
mmu-miR-425-5p mmu-miR-155-5p mmu-miR-15a-5p mmu-miR-34b-5p mmu-miR-146a-5p mmu-miR-511-3p mmu-miR-709 mmu-miR-340-5p mmu-miR-758-3p mmu-mir-29a mmu-miR-9-5p mmu-miR-26a-5p mmu-miR-362-5p mmu-miR-149-5p mmu-miR-27b-3p mmu-miR-142a-3p mmu-miR-223-3p mmu-miR-297a-5p mmu-miR-133a-3p mmu-miR-133a-5p mmu-miR-181a-5p mmu-miR-148a-3p mmu-miR-20a-5p mmu-miR-106b-5p mmu-miR-541-5p
mmu-miR-101a-3p mmu-mir-137 mmu-miR-301b-3p mmu-miR-7b-5p mmu-let-7b-5p mmu-miR-150-5p mmu-miR-136-5p mmu-miR-122-5p mmu-miR-19b-3p mmu-miR-17-5p mmu-miR-324-3p mmu-miR-24-3p mmu-miR-140-5p mmu-miR-124-3p mmu-miR-451a mmu-miR-1a-3p mmu-miR-93-5p mmu-miR-106a-5p mmu-miR-375-3p mmu-miR-126a-3p mmu-miR-30e-5p

microRNA set: mmu04062 Chemokine signaling pathway
